Gene list: PMC7513746-peerj-08-9975-s002.xls-UP-elements
Species: Homo sapiens
Database: Enrichr library Rummagene signatures
Study: PMC7513746
Set type: gene sets mined from supplementary tables of open-access papers
Resource: https://rummagene.com/

Labelled up (623):
ASPN, ELF4, NCS1, EXO1, H2BC11, CIP2A, B3GNT5, ECE2, POLQ, PMCHL1, EPPK1, MTARC1, TACC3, LEMD1, RAD51AP1, CDC25B, ATAD2, LTBP1, CDCA5, TCF19, PNP, H1-4, TTC13, PKP1, CCNE2,
KRT16, UGT8, RUMY2, NDRG2, GNG4, CDC20, ASPM, TTK, IGF2BP3, CCDC150, KLHDC7B, RASD2, CCNYL3, NCF2, PRKX, TIPIN, NFIB, ACTR3B, CMC2, LMNB1, EIF4E2, COLGALT1, APOBEC3F, ADAMTS4, CHEK1,
SFRP1, PIMREG, CENPI, CHML, SHC4, ANLN, HSPA13, CENPK, GRPEL2, DSC2, CDC45, H2AC25, GZMH, PIM1, HELLS, BRI3BP, BPNT1, CKS2, SKA2, COL4A1, TBC1D7, FNDC1, RUMY4, MIA, TMEM158,
KNTC1, CCL3L3, MCM2, CTSC, PTTG2, MMP1, SYNM, CCL18, AMD1, UHRF1, CCNYL1, NCAPH, HJURP, MSANTD3-TMEFF1, SECTM1, KRT6A, KCNQ4, MID1, CCL3L1, CNIH4, DCK, PAX6, ABCC4, NUF2, CCNE1,
LDHB, MTHFD1L, RSAD2, RPP25, CDH3, NDC80, DSC3, SEPTIN3, H3C15, YEATS2, E2F2, DDX39A, MRPS17, TALDO1, H3C13, PDE4D, ZNF462, GABBR2, RAD51, RARRES1, TAP1, PSAT1, METTL21A, TUBA1C, SLFN13,
SIX1, DRC9, HMGB3, SLC16A3, ULBP3, LDHA, COTL1, TPX2, IFI27, H1-3, GPRC5A, PBK, HPSE, INAVA, LARP6, CHAF1B, CHAC2, PRDX4, TOP2A, DHFR2, GPSM2, TMEM132A, ART3, SERPINB5, PCSK9,
GLDC, ITGB8, ESCO2, FADS1, DSG3, NUSAP1, MTPAP, TTYH1, PXDN, ANKS6, FADS2, LAPTM4B, CENPP, IRX1, QPCT, GGH, RNF182, PLOD2, H2AC4, BTG3, NPR3, CXCL10, UBASH3B, MICB, THBS2,
ATL2, HASPIN, RFC2, TIMM8A, CTPS1, IFI27L1, CKAP2L, KLK5, PARPBP, TRIM59, CDCA8, CKS1B, CIART, STOX2, KPNA2, TUBB3, RASGEF1A, CHAF1A, KRT6C, CCDC77, CNKSR3, RANBP1, PAQR4, HK2, SRD5A1,
SPON2, CDKN2D, E2F8, MAPK4, KCNG1, SOX11, PIK3R3, KIF18B, PTCHD1, PSRC1, WWTR1, PTX3, TMPO, INCENP, FAM171A1, ARL9, FERMT1, LRR1, KLK6, DTL, FGFR3, COQ2, FOXM1, RFC4, TMSB15A,
DGAT2, TLR1, MMP11, CENPW, GPC4, CLSPN, PMCHL2, IMPA2, FN1, RACGAP1, VMA21, PLCH1, MARCO, AHNAK2, PCNA, S100A8, ATP6V1C2, CCNB1, SACK1D, AURKA, OIP5, PCOLCE2, SKIL, HORMAD1, ME1,
TRIM29, IL4I1, KCNK5, COL27A1, COL5A2, ROPN1B, GMPS, KIF23, PGBD5, ELAVL2, DEUP1, NFE2L3, CHI3L1, CCL20, RAD54B, PM20D2, H2AX, SLC25A37, VCAN, ANP32E, UBE2C, KIF15, GINS2, RABIF, GABRP,
CDCA4, MUC16, CRABP1, KIF4B, EZH2, GJB2, UBE2T, ARHGAP11A, CHEK2, LRRC55, ABRACL, MICA, ST8SIA1, NCAPG, HACD1, TEX30, CENPL, SLC6A9, TK1, INHBA, SDC1, BBOX1, PMCH, MMP12, LAGE3,
MTFR2, H2AZ1, GTSE1, CTHRC1, TFDP3, HLA-DOB, PRICKLE1, COL1A1, CRYAB, SLFN11, CDCA3, CAMK1D, MMP7, ZIC1, TMEFF1, UCHL1, SCRG1, P2RY1, CD163, TM4SF1, TRIM2, CCNYL2, ORC6, SMC4, ULBP2,
RTKN2, RNF150, SKA3, CSTB, TBC1D31, CCNB2, GPR137C, KLK7, RGMA, KIF2C, CALB2, PIR, EN1, KIFC1, CENPH, NRTN, FABP7, NCAPG2, CDKN3, TRIP13, LOX, PABPC4L, DDIAS, GINS4, CENPU,
GINS1, RAB5IF, SHMT2, RUMY3, SHCBP1, MCM10, DOLK, ECT2, ICAM1, LMO4, RAD54L, KLK10, SPC25, DIAPH3, CBX2, BRIP1, SOX10, GJC1, MRPL47, CBS, PROM1, MCM4, APOBEC3B, GEN1, SPAG5,
TMEM200C, COL1A2, NMB, LBR, GLIPR2, CDKN2A, BLM, VASH2, COL3A1, H2AC8, CD99, DHFR, KCNN4, ELF5, NUDCD1, GPM6B, COCH, HRH1, E2F3, COL9A3, RRAGD, EDN2, DLX6, KRT5, MAD2L1,
CCL8, SPC24, PPARA, DLGAP5, IFI27L2, CENPM, PKMYT1, TROAP, GLS, PPP1R14C, BICD1, SOAT1, DHCR7, FANCI, TCF7L1, PTTG1, NUDT5, SLC6A14, ASAP1, SLC2A1, ACER3, OGFRL1, UBE2S, COL8A1, MND1,
IL27RA, MASTL, ALYREF, SKA1, DSCC1, PLA2G4A, RBL1, TYMS, VANGL2, MMS22L, SQLE, KIF11, CXCL9, PHGDH, PCLAF, BORA, JPH1, TMSB10, NACC2, MYBL1, VANGL1, YWHAG, ROPN1, BIRC5, CGAS,
C2, KRT23, NMU, KIF20A, SCD, ADAMDEC1, CP, CDCA7, MSLN, H2BC26, RHBDF2, GPRIN1, XRCC2, MED30, POP1, GZMB, CDC6, TLCD4, RNFT2, DESI2, MEX3A, DEPDC1, TTC22, RHBDL2, VEGFA,
ZNF367, H3C14, NEK2, PLAAT1, KLHL7, LCN2, BCAT1, CXCL11, TTLL4, APOBEC3D, PSMD14, CLEC7A, SLC16A1, CCN2, CEP76, LY6D, CDCA2, DSN1, CENPA, BMAL2, HOMER3, MX2, FOXC1, ZWILCH, CDKN2B,
H2AC19, HMMR, SRGAP2, PSMA7, PIF1, CENPE, HSD17B6, CTSV, CDC7, H1-2, MDK, PRC1, KIF4A, CAMP, KIF14, BUB1, ASB9, PTTG3P, LRP8, HOXB7, NCAPD2, RDH10, WDHD1, CD38, BCL11A,
SLC25A5, TFCP2L1, NDRG1, APOBEC3H, SOX8, TICRR, RMI2, CKAP2, APOBEC3G, PLK4, H2AC18, RAB35, LOXL2, TTYH3, E2F1, CDK1, MKI67, DEPDC1B, RPL39L, COL11A1, CCL3, ULBP1, S100A2, H2BC13, TFDP1,
VGLL1, PRR11, IQGAP3, GAL, ASS1, FABP5P3, H2AC7, MELK, FABP5, STMN1, LY96, KRT6B, RTP4, H2BC5, FOXK2, ATP1B3, SGO2, H2AC21, GBP5, LIN9, CIT, S100A9, RUMY1, HS6ST3, B4GALT2,
PRKY, TAF4B, GCNT2, PMEPA1, MELTF, PYCR1, BCL2A1, JPT1, FANCA, SUV39H2, CDKN2C, CENPF, IDO1, CENPV, RRM2, CTSL, BUB1B, LHX2, GSDMC, FEN1, MATR3, KNL1, AURKB, FRMD3, H1-1,
KNSTRN, MLF1, MRPL13, TPM3, SGO1, NEURL1B, PLK1, LAMP3, SLC7A5, SLC60A1, CHRNA5, MX1, CCNA2, KIF18A, IFI30, PNPLA3, CDT1, PHF19, WARS1, PLEKHB1, CDC25A, CEP55, ZWINT
